Organism: Homo sapiens
Source: GeneSigDB
Tissue: Breast
Study organism: Human
Platform: Clontech_Atlas_13K
Source paper: PMID 11165872, Table11

Genes (5):
- MET (MET proto-oncogene, receptor tyrosine kinase)
- CD9 (CD9 molecule)
- CTNNA1 (catenin alpha 1)
- DDIT3 (DNA damage inducible transcript 3)
- JUP (junction plakoglobin)

Signature: Breast_Li01_5genes_up_MCF7_MnSOD
Table 1. Up-regulated Genes In MCF-7 Cells Overexpressing MnSOD Results represent the average of two separate microarray hybridizations and values less than 2-fold are not shown.
